# MP_ABNORMAL_RESPIRATORY_SYSTEM_DEVELOPMENT

Organism: Mus musculus
Source: MSigDB 2026.2.Mm, Mammalian Phenotype Ontology

aberrant differentiation of pulmonary tissues

Members (160):
Pdgfra, Adam17, Hopx, Hsd11b1, Mrap, Npas3, Cyld, Vegfa, Ptk2, Slc23a2, Tmem38b, Safb, Neurod1, Git1, Mapk8ip3, Cyp1a2, Ola1, Fbn1, Pecam1, Rdh10, Kdm6b, Ascl1, Bmper, Foxm1, Hif3a,
Foxg1, Crh, Tmem132a, Myog, Rcn3, Sulf2, Foxf1, Cebpa, Hyal3, Fbln1, Cep135, Hbegf, Lamc1, Hesx1, Btbd7, Nubp1, Gli3, Fgfr3, Creb1, Tcof1, Kcnj13, Lox, Ep300, Mmp14, Dkk1,
Nkx2-1, Wt1, Cux1, Tnrc6c, Fgf18, Ccn2, Stk11, Stk36, Otx2, Tubb4b, Lyst, Bag6, Slc7a7, Cilk1, Shh, Pkd2, Emb, Bclaf1, Dph1, Fgfr2, Zfp148, Hoxa5, Wnt5a, Gak, Mmp2,
Rassf9, Cby1, Foxp2, Adamts18, Pygo2, Errfi1, Ptk7, Samd1, Hat1, Sinhcaf, Dspp, Atp23, Chd7, Lfng, Epas1, Igf2r, Gli2, Man1a2, Zfpm2, Nfib, Esrp1, Dlx5, Wnt2, Pax6, Dhcr7,
Selenon, Nr3c1, Ret, Wnt7b, Atmin, Mapk6, Pdgfa, Itga8, Lmnb1, Itga3, Fgf9, Pthlh, Gata4, Adra2b, Pkdcc, Wwtr1, Tcf21, Fras1, Abca3, Fendrr, Cited2, Rarb, Nog, Tgfb3, Mycn,
Tfap2a, Rc3h2, Ift88, Cbs, Hes1, Tab1, Zswim8, Hhex, Hikeshi, Ptges3, Timp3, Fubp1, Vangl2, Rc3h1, Wdr11, Trip11, Stk40, Tmtc3, Egfr, Fam20b, Nisch, Irx1, Fgf10, Sav1, Celsr1,
Eln, Csk, Fstl1, Cldn18, Nabp2, Ptch1, Hnrnpa3, Fen1, Six3, Robo1

Exact source: MP:0003115
